# propionyl-CoA catabolic process

Organism: Bos taurus
Source: Gene Ontology annotations
Aspect: biological process
Evidence codes: IBA biological aspect of ancestor; IEA electronic annotation

The chemical reactions and pathways resulting in the breakdown of propionyl-CoA.

Genes annotated directly (2):
- A0AAA9T4D8: involved in, IEA
- MMUT (methylmalonyl-CoA mutase): involved in, IBA

Identifier: GO:1902859
Synonyms: propionyl-CoA breakdown; propionyl-CoA catabolism; propionyl-CoA degradation
Parent terms: is a fatty-acyl-CoA catabolic process; is a propionyl-CoA metabolic process
